Organism: Homo sapiens
Source: miEAA, miRTarBase mature

microRNAs (29):
hsa-miR-6511a-3p, hsa-miR-6791-5p, hsa-miR-504-5p, hsa-miR-4524b-3p, hsa-miR-365a-5p, hsa-miR-6852-5p, hsa-miR-1229-3p, hsa-miR-3199, hsa-miR-129-1-3p, hsa-miR-6762-5p, hsa-miR-19b-3p, hsa-miR-3622b-5p, hsa-miR-6511b-3p, hsa-miR-1227-5p, hsa-miR-365b-5p, hsa-miR-128-1-5p, hsa-miR-92b-5p, hsa-miR-129-2-3p, hsa-miR-7110-3p, hsa-miR-4699-3p, hsa-miR-6784-3p, hsa-miR-4292, hsa-miR-7702, hsa-miR-3620-3p, hsa-miR-6845-5p,
hsa-miR-6862-3p, hsa-miR-8052, hsa-miR-128-2-5p, hsa-miR-197-3p

microRNA set: SEMA6B
